Organism: Homo sapiens
Source: Harmonizome dataset CCLE Cell Line Gene Expression Profiles
Set type: cell line
Association: gene-cell line associations by differential expression of gene across cell lines
Measurement: gene expression by microarray

High expression (622):
SERPINA10, IGLV7-43, CLNK, HSPB9, WFDC10A, UBR3, MORN5, DUSP13B, CHST9, RDH12, RAPGEF4, NR0B2, HTR1D, TMEM230, ASCL1, EEF1AKMT2, ARL6IP1, CACFD1, HTATSF1P2, PUSL1, PET117, HACD3, NSG2, BCAP31, DNAJC3-DT,
MKKS, WDSUB1, CDK5RAP1, VBP1, BTBD3, PNPLA7, LOC145837, C8A, CALR3, C12orf42, LOC100506851, PRLHR, SLC7A9, PHF8, DLL4, BPHL, C1orf210, GREP1, KRT24, COL21A1, LOC100507250, PRB3, TMEM38B, DHFR2, DOLPP1,
RASSF10, FRK, BRCC3, PEMT, SLC19A2, ACAP3, HOXD11, SGSM1, GSTA1, TREML3P, OR51E2, GCG, RNF128, AMBP, MTCP1, MOV10L1, ADI1, IFNA6, SYT2, GNB1, DPPA5, TTC39C, FMR1, MAB21L4, ZRANB1,
MRPL20, BBS10, NPTN, BAZ2B, ACTR6, ADH1A, CLDN18, LOC400794, GAS2, SLC38A11, FASTKD1, MCMDC2, TMEM187, HTATIP2, TIMM17B, SSR4, MAP7D2, VWA5B2, IDH3G, GCA, ALG10B, ATP6AP1, MSRB1, FAM50A, TBCCD1,
BUB3, TM2D3, CEP126, TRIM68, SSTR5, UBE3B, POU4F2, AKAIN1, MECP2, HOXD10, THPO, PPM1B, SCRN3, INIP, RAB39B, RAP1GAP2, LOC286114, ANKEF1, SEC11C, COQ10A, LOC100506098, SOAT1, RIMKLA, FAM3B, SURF1,
ASB8, POLR3F, FAM222A, PCSK2, CADM2, GRIN2C, MMP26, ATP6V0B, ONECUT3, LOC440981, ZNF468, CMC4, PSMA1, SCGN, NDUFA8, SEC23B, PSMB2, CPLX1, MCF2L-AS1, TNP1, CENPBD1P, TASP1, DMGDH, SSU72, ESF1,
BIK, C4BPA, HEPACAM2, G6PC1, FAM174A, ABHD13, HMGB3P1, GPC5, SYT4, AACS, TSSK2, MPP1, TSPEAR-AS2, VPS37C, DVL1, SCG3, SPA17, SLC9A3-OT1, IGSF22, TTR, HOXD9, AVIL, SYNJ2BP, PIK3C2G, CALCA,
ST8SIA3, CDK5R2, TIGD4, TMEM106C, PPARGC1A, FSD1L, PDXDC1, SIDT2, LOC148413, INS, BORCS7, CPEB3, ANGPTL3, ZFP62, LOC100506083, SNX30, UBL4A, BACE1, SPATA16, MIR9-1HG, TDRG1, SEL1L2, CNKSR3, SLC5A11, PCDHA2,
COX7B, SV2B, GP2, IFT140, UBE2QL1, CLCN1, TXNRD1, ABHD2, RFX6, IGHV2-5, NDUFAF5, CYB5R5, AKR1C4, XGY2, NR0B1, MAML3, LINC00467, PLA2G1B, FBXO15, ENAM, ERLIN2, UGDH, CIAO2A, ABCG4, LINC00574,
DDRGK1, DCDC1, KLHL41, BHMT, GC, FGGY, DEUP1, BMP8A, ZSCAN2, INSM1, CR1L, PROC, COL24A1, ATP5MC3, BAALC-AS2, NUDT14, DNAJC6, MLIP, ANO5, LOC727944, TMED6, SAP25, SCN3A, SPATA17, KRT40,
FAM167A-AS1, EFCAB13, ZMYND12, FAM3A, GSTA3, SDHAF3, LOC648987, C11orf65, ZNF664, HNF4A, NDUFA5, NSFL1C, PLPPR1, ONECUT2, LOH12CR2, APOM, TMEM209, ABHD3, ZC2HC1C, MARCHF11, LYG2, DDX25, DLL1, AP5S1, CCR8,
ARHGEF16, GJA4, TPD52, LOC728819, CPB2, APOC3, TSPAN16, NARS2, RADX, SLC38A3, KCNJ6, MYO15A, IHH, CIMAP3, SLC15A1, MTX2, KRTAP4-1, NAA10, MTERF2, RALGPS1, FBXO8, STMP1, CACNA1S, MARVELD2, LOC643072,
KLB, PGM5, SPIN4, SPATA25, CER1, F2, SMNDC1, SCN2A, SLC25A47, SERPINI1, HOXD8, DENND11, GPBAR1, CA7, MMAB, RAB39A, F8, SCN8A, SLC35D3, COLEC11, TSPYL5, PRDM5, HFM1, ABRAXAS2, SLC38A9,
F5, KCNH6, TINAG, IL17C, RIIAD1, PPP1R36, JPH1, PANK4, TOLLIP, B4GALNT1, TDRD1, LOC100506730, MCF2L, SLX4IP, DRC7, KCNB1, IQCF1, SLC36A4, PTGR2, GPR26, COL22A1, LOC100129361, ENPP7, TMEM176A, SPACA3,
KRTAP9-4, CCDC89, LHX8, SACK1F, ERCC4, APOA2, LNX1, MAP2K6, ENO1-AS1, DBR1, PLA1A, FTL, AGO1, LYPD4, ZNF24, MCHR2, SEPHS2, SYT7, SLC25A33, CIMIP6, FAM133A, SDHD, OAT, NXPE3, FBXO21,
TTC29, ZNF233, LOC100128840, CEP44, LOC340107, APOH, MKRN7P, KLK15, PIGX, C1QTNF4, HMGCS2, TMED4, RNF186, B3GALT6, SLC25A34, BHMT2, DPY19L1P1, KLHL42, HCN4, DGKG, RER1, KLHL34, C1orf105, RNLS, VDAC3,
KCND2, PAH, MC4R, LILRA4, TMEM176B, LINC00526, CAPZA2, ANKRD33, KHDRBS2, FLVCR1, PEX5L, HS3ST6, NDUFB9, SVOP, ADGRD1, COX6C, CTBP2, LRRC10B, CD99L2, GOLT1A, MED29, KLF17, PLPP5, CPLX2, DDC,
INTS11, TPPP2, OR51E1, LOC100506790, GET1, UBA2, WNK3, USP30, VAMP7, ABLIM2, SC5D, TNXB, F7, ACVR2A, TMEM192, ITIH2, LCN15, C1QTNF12, UGT3A1, WSB2, ADRB1, PGAM2, POU6F2, FUBP3, TOX3,
FOLH1, SRXN1, IGLV3-1, C8orf82, KCNB2, KRTAP19-3, SCARA3, ZNF396, USHBP1, COX5A, SLCO1C1, ARL10, LOC375196, H2AZ2, MRPS26, CYP2C8, KLK12, FOXA2, BBIP1, LOC100507353, ANXA13, SCG2, DACH2, ST18, ATP5PF,
GLDN, SHISA8, GNAO1, TMEM14A, RXYLT1, REXO6P, WASL, ABCB6, EBAG9, LOC284632, MAP1A, CFAP95, VTN, ETFBKMT, SOCS6, PUS3, GRP, MTMR1, PRSS53, DIO1, RNF183, DNAJC28, LOC100506827, FAM199X, PLA2G12B,
MEP1B, DEFA5, SLC18A2, BBS4, CEL, LGSN, OLFM3, PTPRN, RPS6KA6, SLCO3A1, DNAI1, AGT, SPINK1, KCNA1, KCNJ3, CDH7, AHSG, TCP11, PPP1R14D, FFAR2, SUCNR1, RBFOX1, LINC00314, SCNN1A, LSM1,
ANO9, IMMP1L, C1orf56, RYR2, CLYBL, TMEM266, NRSN2, TMEM201, THAP5, SCN7A, OSGIN1, MEGF9, OTX2, NLRP4, ZNF275, TFAP2D, SFXN4, CD99, CATSPERT, HGD, GDI1, NDUFS1, PCDHB3, TMEM144, PLSCR2,
CDKAL1, NOX4, LOC284788, ZBTB18, BRDT, SNAP25, EEIG1, TMEM116, DYDC1, DPEP3, ABCB1, LILRB3, NAT8, LIPI, TMEM68, GCH1, WDR31, CRLS1, TMEM132E, ENPP2, RBM20, CHGB, LOC100507419, C3orf80, DOCK9,
SLC5A10, SAMD13, FAM81B, CDC73, RBM11, FLT4, SYT17, NAAA, C17orf58, HS2ST1, NEU1, KIAA0232, SLC39A5, DCD, LINC00261, RIMBP2, LRRC28, RRN3, SST, PSMF1, MTSS1, LRIF1, RERE, LAMA1, DKC1,
AIRIM, KCNH7, PLXNA2, SSX1, NEFM, ZNF541, ATAD3A, SHTN1, HAGLR, LRP11, SOAT2, DIP2C-AS1, CCKBR, TSSK4, CALCB, POU4F1, TM6SF2, MMUT, TMEM80, MARCHF7, SMCO4, XG

Low expression (693):
TMSB10, ACTB, SF3B6, SNX17, CDC37, QRICH1, GDI2, OST4, CAD, SETD5, MKRN2, RAF1, SLC4A1AP, RAPGEFL1, BABAM1, LSM3, SUPT7L, SEC13, EIF2B4, QARS, MTMR14, RNF123, FAM89B, EML3, NRBP1,
GTF3C2, PDCD6IP, IP6K1, XPC, YME1L1, TRMT1, RAD54L2, SLC45A3, KIAA0753, RPL15, GPN1, TWF2, PPM1G, IFT27, CDC123, SIN3B, MAP2K2, SEC24C, ZSWIM8, PFN1, ZNF449, RBM5, MAT2A, TMEM43, USP34,
SNRPE, UBE2A, UBXN2A, AQP5, TMEM214, FHIP2B, KIF5B, C2orf42, PHF23, TBL3, HYAL2, GMPR2, BCAP29, MAPKBP1, L3MBTL2, ZBTB47, LHB, NUDT18, NR1H2, AGBL5, PSMD6, PPP2R3B, CLHC1, SCAP, CUL2,
BMS1, MT4, MMS19, MSS51, CCT4, WDR37, TTC31, SIX5, ATG7, NFKBID, CSNK1G2, NUDT5, STX10, TBC1D10A, RPP38, MPV17, OXSR1, BAP1, MPG, PABPC5, MAP4, DNAAF10, SH3BP5L, POLDIP3, PPRC1,
RHOT2, RHOA, SMYD5, GOLGA4, CHCHD1, MTPAP, RBMX2, PIP5K1A, SCN5A, SS18L2, LDB1, ZNF526, TPCN2, PAF1, LOC541472, WNT1, PSKH1, MSN, PPP1R21, ACIN1, CCDC174, LOC100129620, AMIGO3, PTPN4, RPL3,
PFDN1, RAD18, BRK1, FBXL19, PITPNM2, LRRFIP2, RTEL1, ATRIP, DHX30, FOXL2, RAB5A, CCDC12, MBTPS1, CNOT10, ARIH2, ENDOV, PRPF18, KIN, CBLN1, HSPA14, TUSC2, QTRT1, CLASP2, POLR1A, PPIL2,
MOGS, WAC, GNAI2, GPR135, CIMAP1D, KLRA1P, TMEM115, TRIM65, STAM, UPF2, ACTN4, TFPT, TNPO2, ZNF837, RPS14, FBH1, ZCCHC4, BABAM2, SMIM21, SYMPK, IL34, SLC27A1, TAMM41, GNAI3, SNRNP70,
TSC2, RASSF1, CAPN1, PSMA6, ANKFY1, PTRHD1, CIMAP1B, TNFRSF10B, TPM4, ALDH18A1, RANGAP1, ZDHHC8, IMPDH2, ARHGEF2, CSDE1, UROC1, ASCC1, ZC3H11A, UBE2E1, BTF3, SNU13, ERF, RPL14, NUCKS1, HEMK1,
BNIP2, DCTN1, RBM17, ARPC4, NFYA, TRNT1, PXK, ZDHHC3, USP39, HM13, ACTR2, ZNF621, TOB2, MPHOSPH10, CCDC51, B9D2, AGTR2, TAGLN2, MIR1915HG, ST6GALNAC6, PPP3CB, NFKBIA, IL10, GNL3, RBM6,
LCNL1, MRPL33, TNFAIP8, EBLN2, SNAPC2, DNTTIP2, POLR1D, CARM1, PITPNM1, HPS6, RAB1B, HMG20B, CLK3, TSLIG2, ZXDA, CFP, RBSN, PHKG2, LMTK1, SRRM2, LARP7, ARID5A, NBAS, AXIN1, SLC22A13,
TUBB, CLPP, SPAG7, OR51M1, TELO2, HDAC3, LY6E, PHF20, MITD1, NPAS4, ATXN7, FLOT2, SCARF1, TPRKB, PPP2R5D, NDEL1, EIF3G, SLC22A31, DUSP11, KLHL18, NAA80, SBNO2, APEX1, JOSD1, PUM2,
DDX1, NKTR, SLC2A4, PRKX, ARL5B, CCT7, FBXL12, ITGB1BP2, DKKL1, TRMT2A, TANGO6, GALNT10, ZNF428, RNF181, SETD2, DALRD3, TASOR2, GRM7, IWS1, DNM2, IFNW1, TBX2, SLC25A31, THUMPD3, SEC23A,
PRPF8, MCF2, POC1A, PIGL, MAPKAPK3, OGFR, BTRC, YTHDC2, RPS23, CCDC66, CAPNS2, GPSM1, SMC6, SGIP1, IP6K2, CNOT8, LARS2, ETHE1, MRAP, HNRNPCL1, SND1, SLC35F6, MRPL28, CSH2, TOP3A,
HTT, ZNF75D, RFX5, LTV1, LYPLA2, IFT172, C14orf119, TCTN3, HDAC7, NEUROD2, SMARCC1, PMS1, MTA2, DYNC1H1, NCKIPSD, MYO9B, NEDD8, LOC339975, HSD17B1, RPUSD3, NT5C2, ABCC12, SLC5A6, GTF2F1, RAB18,
THG1L, TAFA5, DHRS1, HARS1, SMYD4, OOEP, LOC100507443, UBA3, MLST8, RAB10, ATXN10, OLAH, TRIP11, NGLY1, BTBD2, KHDC3L, COMMD3, EIF2S1, OXA1L, IK, UNC93B1, NOD1, LINC00311, ACTR8, LST1,
BRPF1, ACTR3, FLNA, TRPC4AP, DUOXA2, FUS, CDC42EP2, SNRK, OXNAD1, GNB1L, CYP11B2, MRGPRF, TRIP12, IFRD2, HS3ST3B1, CAB39L, FAM185A, TTC27, PLA2G7, ZNF18, WDR1, DDX19A, PGLS, DAGLB, LTO1,
MRPS9, ADD1, TRIM62, AKAP8L, SAR1A, SLCO5A1, PLD5, DCDC2B, WDR46, PREB, HTRA2, TPR, MLXIPL, ARFRP1, GRIN1, CRK, IMP4, ADAM15, NIFK, PPP1CA, WDR87, TIA1, CUL4B, PDE4A, TMEM235,
ALDH16A1, RNASE11, ERI1, RELA, WDR82, PRDM6, WDR18, ZNF25, PORCN, ETF1, EIF2A, IGIP, EIF2D, PTGES, LTB4R2, FBLN5, CITED2, E2F4, STAC, ATP5F1C, DHX15, CHD8, EDN3, MAP4K4, NUP88,
CEP78, ELOF1, SPATA2, NR2C2, GPR83, RAP2C, DPP9, SLC25A26, CSF2RA, JCAD, PRORP, RFT1, TYK2, ELAC2, HIP1, HSF1, MAN2B1, FADD, KPNA6, LGALS1, HIF3A, UBA1, THEM6, TIAM2, ADAM32,
KLF16, HIC1, ZNF514, PIN1, CHRNB1, ACTG2, ARL8B, SHQ1, SLC25A35, PCBP4, MED15, EIF5B, C11orf68, MTG2, ZNF362, EEF1D, DLST, APEH, AMMECR1L, RPAP1, KCNN2, PIEZO1, CRX, FNDC5, PF4,
AP3B1, KRT81, SUPT6H, CSNK1A1, TMEM151A, USP35, TP53RK, SEPHS1, NKIRAS1, HERC4, BRWD1-AS1, AP2B1, AKAP10, TRDMT1, ROBO3, DDX17, ELOB, MCTS1, ASXL1, LY6G5B, KCNQ2, TIMD4, MTHFD2L, DCAF1, HSP90AB1,
LINC03040, RASGRF1, PXN, LOC100505658, PRPS1L1, DRAP1, IDO1, WDR48, ARSF, ESS2, SUPT3H, TK2, PTCRA, RHOB, STPG3, DHTKD1, ZNF219, OSBPL5, SRR, TMEM259, TASOR, ZBTB4, MYO9A, WDFY2, MMP25,
HGS, SGSM3, GYS1, EXOSC7, TNK1, TBCK, BGN, CYBC1, WDR86, GPALPP1, RB1, BCL2L12, USP4, VCL, DDA1, RUFY2, GALR3, COPA, WDR27, PLP2, ADARB1, ANKRD28, SLC6A20, BRICD5, DAOA-AS1,
DAPP1, PTGDR, PCDHGB7, LGI4, ALPK1, RNF126, TMEM18, EVA1B, LUC7L, EVI5L, R3HCC1L, FNDC4, DDX18, ZNF423, SLC75A1, UNC45A, AKAP8, UTP6, WBP4, AURKB, SNORA64, SACM1L, ANKS1B, CHTF8, TFIP11,
UTP14A, FAM32A, TCEA2, NAB2, JAGN1, KIAA1549L, IVL, ZRSR2, PYCR2, RELB, OR1Q1, CNNM4, CFAP45, IQGAP1, UBP1, MOB1A, C19orf53, SEPTIN6, EZR, WDR83, BMP1, MIRLET7BHG, ANO6, SEC22C, MVD,
NCDN, RRP9, SEPTIN7, PET100, ATF7IP2, ZZEF1, RGS10, PHC3, MIDN, LOC100506870, FEZ2, ASB3, SSTR2, POM121L12, CLEC2D, CRTAP, ATP11C, LAPTM4A, ARSK, RPAP2, UQCC5, SLC4A7, KLC2, C2orf80, ARHGAP27P1,
IGFALS, DLEU2, ANO1, BEND7, ACTR1A, LOC339593, RETSAT, USP49, MC1R, ESPNL, CARMN, SEPTIN2, ZFHX2, ANXA2P3, KCTD5, GPR161, PRKY, LOC340017, AP2M1, PTPN22, ZNF627, PTPN14, RPL13A, SLAIN2, TRAPPC5,
KLK8, OTUB1, PPP2R1A, DUOX2, KYAT3, ENTREP2, PPP6R2, HSPA4, STIMATE, GORASP1, HADHA, PSMA5, FOXJ2, PRKAR2A, BIN3, GGA1, GSX2, RABGEF1

Set: DMS454
disease: carcinoma, small cell (Cell Line Ontology, CLO_0002798)
